Organism: Dictyostelium discoideum
Source: Gene Ontology annotations
Aspect: molecular function
Evidence codes: IDA direct assay; IEA electronic annotation

Genes annotated directly (2):
- gpaB (G-protein subunit alpha 2): enables, IDA (has input gpbA) PMID:11264536; IEA
- grlD: enables, IDA PMID:36017702

GO term: G protein-coupled receptor binding
Binding to a G protein-coupled receptor.
Identifier: GO:0001664
Synonyms: G protein coupled receptor binding; G-protein coupled receptor binding
Parent terms: is a signaling receptor binding
